Organism: Homo sapiens
Source: Enrichr library DisGeNET
Set type: genes associated with a disease
Resource: https://www.disgenet.org

Genes (9):
APOB, APOE, ASPH, CDKN1A, EGFR, HOXB7, LDLR, PTGS2, SCTR

Gene set: Bile Duct Neoplasms
